Organism: Homo sapiens
Source: miEAA, GO Annotations indirect mature

microRNAs (54):
hsa-miR-101-3p hsa-miR-124-3p hsa-miR-1263 hsa-miR-130b-5p hsa-miR-132-3p hsa-miR-142-3p hsa-miR-150-3p hsa-miR-181a-5p hsa-miR-183-5p hsa-miR-186-5p hsa-miR-188-5p hsa-miR-19b-3p hsa-miR-20a-3p hsa-miR-218-5p hsa-miR-3120-3p hsa-miR-3121-3p hsa-miR-3122 hsa-miR-3156-5p hsa-miR-335-5p hsa-miR-340-5p hsa-miR-361-5p hsa-miR-3646 hsa-miR-3913-5p hsa-miR-3925-5p hsa-miR-421
hsa-miR-450a-1-3p hsa-miR-4668-5p hsa-miR-4670-3p hsa-miR-4698 hsa-miR-4709-5p hsa-miR-4714-3p hsa-miR-4724-3p hsa-miR-4753-3p hsa-miR-4780 hsa-miR-4793-5p hsa-miR-501-5p hsa-miR-5196-3p hsa-miR-520b-3p hsa-miR-520e-3p hsa-miR-544a hsa-miR-545-3p hsa-miR-548b-3p hsa-miR-570-3p hsa-miR-623 hsa-miR-6513-5p hsa-miR-652-3p hsa-miR-6738-3p hsa-miR-6780b-3p hsa-miR-6866-3p hsa-miR-6888-5p
hsa-miR-887-5p hsa-miR-888-5p hsa-miR-93-5p hsa-miR-98-5p

microRNA set: negative regulation of complement activation, classical pathway (GO:0045959)
